Organism: Homo sapiens
Source: Enrichr library MAGMA Drugs and Diseases
Set type: genes mapped to variants associated with a trait
Resource: https://github.com/nybell/drugsets/tree/main/DATA/GENESETS

Genes (19):
BGLAP, CA1, CA12, CA14, CA2, CA4, CA6, CA9, CTSB, CYP1A2, CYP2A13, CYP2A6, CYP2C19, CYP2C9, CYP2D6, CYP3A4, F9, NFE2L2, PLG

Gene set: Celiac Disease
